GO term: glutathione metabolic process
Species: Homo sapiens
Database: Gene Ontology annotations
Description: The chemical reactions and pathways involving glutathione, the tripeptide glutamylcysteinylglycine, which acts as a coenzyme for some enzymes and as an antioxidant in the protection of sulfhydryl groups in enzymes and other proteins; it has a specific role in the reduction of hydrogen peroxide (H2O2) and oxidized ascorbate, and it participates in the gamma-glutamyl cycle.
Identifier: GO:0006749
Synonyms: glutathione metabolism
Parent terms: is a modified amino acid metabolic process; is a sulfur compound metabolic process
Child terms with annotated genes: glutathione biosynthetic process (8); glutathione catabolic process (13)
Aspect: biological process
Evidence codes: IBA biological aspect of ancestor; IC inferred by curator; IDA direct assay; IEA electronic annotation; IMP mutant phenotype; ISS sequence or structural similarity; TAS traceable author statement

Genes annotated directly (28):
- MMACHC (metabolism of cobalamin associated C): involved in, IDA PMID:19801555; IDA PMID:22642810
- GSTM3 (glutathione S-transferase mu 3): involved in, IDA PMID:10587441; IDA PMID:8373352; IBA; IEA
- G6PD (glucose-6-phosphate dehydrogenase): involved in, IMP PMID:17516514; IMP PMID:2420826
- GLRX2 (glutaredoxin 2): involved in, TAS PMID:11397793
- GSTM2 (glutathione S-transferase mu 2): involved in, IDA PMID:16549767; IDA PMID:2034681; IDA PMID:8373352; IBA; 1 more
- GSTA1 (glutathione S-transferase alpha 1): acts upstream of or within, IDA PMID:11851347 | involved in, IDA PMID:20606271; IBA
- CNDP2 (carnosine dipeptidase 2): involved in, IC PMID:19346245; IEA
- GSTK1 (glutathione S-transferase kappa 1): involved in, IEA; IBA
- SOD1 (superoxide dismutase 1): involved in, ISS
- CHAC1 (ChaC glutathione specific gamma-glutamylcyclotransferase 1): involved in, TAS; IEA
- ETHE1 (ETHE1 persulfide dioxygenase): involved in, IDA PMID:23144459; IEA; IBA
- GSTP1 (glutathione S-transferase pi 1): involved in, IDA PMID:1540159; IBA; IEA
- GPX1 (glutathione peroxidase 1): involved in, IDA PMID:12829378; IBA
- DPEP1 (dipeptidase 1): involved in, TAS PMID:20031578
- SNCA (synuclein alpha): acts upstream of positive effect, IDA (has input GPX1) PMID:23507046
- GSTZ1 (glutathione S-transferase zeta 1): involved in, IDA PMID:10739172; IBA
- GSTM4 (glutathione S-transferase mu 4): involved in, IDA PMID:8373352; IBA; IEA
- CHAC2 (ChaC glutathione specific gamma-glutamylcyclotransferase 2): involved in, TAS; IEA
- FMO1 (flavin containing dimethylaniline monoxygenase 1): involved in, IDA PMID:15144220
- GSR (glutathione-disulfide reductase): involved in, IEA; IBA
- GSTM1 (glutathione S-transferase mu 1): involved in, IDA PMID:8373352; IBA; IEA
- GSTA4 (glutathione S-transferase alpha 4): involved in, IDA PMID:10329152; IBA
- GSTA3 (glutathione S-transferase alpha 3): involved in, ISS; IBA
- CTNS (cystinosin, lysosomal cystine transporter): involved in, IMP PMID:15956064
- GSTM5 (glutathione S-transferase mu 5): involved in, IDA PMID:10587441; IBA; IEA
- GSTT1 (glutathione S-transferase theta 1): involved in, IDA PMID:20097269; IDA PMID:9307035; IDA PMID:9434735; IBA; 1 more
- GSTA5 (glutathione S-transferase alpha 5): involved in, ISS; IBA
- GSTA2 (glutathione S-transferase alpha 2): involved in, ISS; IBA

Genes annotated directly: involved in, IBA (8):
GSTO2, GSTT4, GSTT2, HPGDS, GSTO1, GSTTP2, HAGH, GSTT2B

Genes annotated directly: involved in, IEA (8):
NIT1, GLO1, GGT5, GGT3P, NAT8, GGT7, GGT1, GGT6

Further genes annotated to more specific terms (11):
GCLC GCLM GGT2P GGTLC1 GGTLC2 GGTLC3 GSS MGST2 OPLAH SLC1A1 SLC1A2
